Compound: BENZYL SALICYLATE
Species: Homo sapiens
Database: DSigDB
Evidence: ChEMBL activity

Targets (1):
- TDP1 (tyrosyl-DNA phosphodiesterase 1): Potency 79432.8 nM
